Organism: Homo sapiens
Source: Rat Genome Database disease ontology annotations
Evidence codes: EXP inferred from experiment

Genes annotated directly (1):
- GRM1 (glutamate metabotropic receptor 1): EXP from CTD PMID:24658000

Further genes annotated to more specific terms (92):
AKAP12, APC, BCOR, BMI1, BRCA2, BRD4, CARD11, CBL, CCNB3, CCNG1, CDC5L, CDC73, CEP290, CHEK2, CITED2, CPLANE1, CXCR4, CYP3A4, DDR1, DHFR, E2F1, EFEMP2, EGFR, EGR1, EIF2S1,
ERCC1, ESRRA, EXT1, EXT2, EZH2, FOLR1, GRM4, GSTM3, GSTP1, H3-3A, HDAC6, HSD17B10, HSPG2, IL3, IL6ST, JUN, KCNH1, KRAS, LIFR, LOX, LZIC, MEN1, MET, MIR106B, MIR130B,
MIR302B, MIR328, MIR494, MIR624, MIR93, MMP2, MSH2, MSH6, MST1R, MTHFR, MYC, NFATC2, NR1I2, NRAS, PDE4D, PHLDA2, PLCB4, PRAME, PRDX2, PTBP1, PTEN, PTH, PTH1R, PTPN11, PTPRB,
RB1, RFC1, RGS1, RUNX2, SERPINF1, SIRT1, SMARCAL1, SOX2, TAF15, TOPORS, TP53, TSC2, VEGFA, WT1, ZMIZ1, ZMIZ1-AS1, ZW10

Disease: Bone Tissue Neoplasms
Neoplasms composed of bony tissue, whether normal or of a soft tissue which has become ossified. The concept does not refer to neoplasms located in bones.
Identifier: DOID:9007603
Synonyms: bone tissue neoplasm; Bony Tissue Neoplasm; bony tissue neoplasms
Parent terms: is a Connective Tissue Neoplasms
Child terms with annotated genes: ossifying fibroma (2); osteosarcoma (78); bone giant cell tumor (1); Osteochondroma (11)
